subcutaneous fat
Danio rerio, ZFIN single-gene phenotypes, by affected structure or process

Adipose tissue between muscle and integument.

Identifier: ZFA:0005762
Parent terms: is a adipose tissue
Child terms with annotated genes: caudal fin fat (1)
Aspect: zebrafish anatomy

Genes whose perturbation gives this phenotype (3):
- nr3c1 (nuclear receptor subfamily 3, group C, member 1 (glucocorticoid receptor)): (increased amount) nr3c1<ia30/ia30> ZDB-PUB-170701-5
- socs1a (suppressor of cytokine signaling 1a): (decreased amount) socs1a<ihb33/ihb33> (AB) ZDB-PUB-150312-1
- cyp2r1 (cytochrome P450 family 2 subfamily R member 1): (increased amount) cyp2r1<ihb153/ihb153> ZDB-PUB-170518-1

Further genes annotated to more specific terms (1):
- mcu (mitochondrial calcium uniporter)
